microRNA set: High confidence set
Species: Gallus gallus
Database: miEAA, miRBase High confidence mature

microRNAs (258):
gga-miR-6552-3p, gga-miR-3531-5p, gga-miR-190a-5p, gga-miR-16-5p, gga-miR-200b-3p, gga-miR-214, gga-miR-100-3p, gga-miR-138-1-3p, gga-miR-27b-5p, gga-miR-429-5p, gga-miR-20a-3p, gga-miR-19b-3p, gga-miR-6516-5p, gga-miR-1416-5p, gga-miR-10585-5p, gga-miR-1728-5p, gga-miR-101-2-5p, gga-miR-6649-5p, gga-miR-551-5p, gga-miR-181a-5p, gga-miR-181b-1-3p, gga-miR-187-5p, gga-miR-34c-5p, gga-miR-383-3p, gga-miR-210a-5p,
gga-miR-489-3p, gga-miR-1329-3p, gga-miR-3531-3p, gga-miR-126-5p, gga-miR-1677-5p, gga-miR-22-3p, gga-miR-217-3p, gga-miR-26a-3p, gga-miR-218-3p, gga-miR-33-5p, gga-miR-1451-3p, gga-miR-30a-3p, gga-miR-130b-5p, gga-miR-20b-3p, gga-miR-214b-3p, gga-miR-128-2-5p, gga-miR-429-3p, gga-let-7k-5p, gga-miR-460a-5p, gga-let-7k-3p, gga-miR-24-5p, gga-miR-222b-5p, gga-let-7d, gga-miR-191-5p, gga-miR-153-3p,
gga-miR-222b-3p, gga-miR-193b-3p, gga-miR-458b-3p, gga-let-7b, gga-miR-218-5p, gga-miR-1552-3p, gga-miR-7481-5p, gga-miR-92-5p, gga-miR-1416-3p, gga-miR-146a-5p, gga-miR-29a-5p, gga-miR-17-5p, gga-miR-27b-3p, gga-miR-126-3p, gga-let-7f-5p, gga-miR-26a-2-5p, gga-miR-458b-5p, gga-miR-33-3p, gga-miR-338-5p, gga-miR-103-3p, gga-miR-1306-3p, gga-miR-106-5p, gga-miR-31-3p, gga-miR-135a-2-3p, gga-miR-1651-3p,
gga-miR-140-5p, gga-miR-210a-3p, gga-miR-24-3p, gga-miR-137-5p, gga-miR-1552-5p, gga-miR-16-2-3p, gga-miR-140-3p, gga-miR-130b-3p, gga-let-7c-5p, gga-miR-138-2-3p, gga-miR-187-3p, gga-miR-129-5p, gga-miR-499-5p, gga-miR-122-3p, gga-miR-100-5p, gga-miR-1729-3p, gga-miR-144-5p, gga-miR-1388a-5p, gga-miR-363-3p, gga-miR-124a-3p, gga-miR-130a-3p, gga-miR-137-3p, gga-miR-146c-5p, gga-miR-29b-1-5p, gga-miR-499-3p,
gga-miR-99a-3p, gga-miR-19a-3p, gga-miR-125b-3p, gga-miR-132a-5p, gga-miR-460a-3p, gga-miR-1451-5p, gga-miR-193b-5p, gga-miR-16-1-3p, gga-miR-181a-3p, gga-miR-32-5p, gga-miR-22-5p, gga-miR-190a-3p, gga-miR-18a-5p, gga-miR-10a-5p, gga-miR-551-3p, gga-miR-221-5p, gga-miR-1720-3p, gga-miR-30a-5p, gga-miR-7481-3p, gga-miR-29b-2-5p, gga-miR-383-5p, gga-miR-1677-3p, gga-miR-196-5p, gga-miR-148a-3p, gga-miR-3530-3p,
gga-miR-1728-3p, gga-miR-490-3p, gga-miR-2131-5p, gga-miR-31-5p, gga-miR-29a-3p, gga-miR-1663-5p, gga-miR-200a-5p, gga-miR-30c-2-3p, gga-miR-148a-5p, gga-miR-6555-3p, gga-miR-1560-3p, gga-miR-138-5p, gga-miR-460b-5p, gga-miR-1803, gga-miR-30b-3p, gga-miR-23b-3p, gga-miR-301a-5p, gga-let-7g-3p, gga-miR-144-3p, gga-miR-148b-3p, gga-miR-122-5p, gga-miR-9-5p, gga-miR-3530-5p, gga-miR-1729-5p, gga-miR-124a-5p,
gga-miR-21-3p, gga-miR-99a-5p, gga-miR-191-3p, gga-miR-132a-3p, gga-miR-9-3p, gga-miR-125b-5p, gga-miR-2188-5p, gga-miR-135a-5p, gga-miR-34b-5p, gga-miR-365-1-5p, gga-miR-130a-5p, gga-let-7a-5p, gga-miR-10585-3p, gga-miR-18a-3p, gga-miR-200b-5p, gga-miR-490-5p, gga-let-7a-2-3p, gga-miR-10a-3p, gga-miR-365-2-5p, gga-miR-30c-1-3p, gga-miR-1306-5p, gga-miR-196-1-3p, gga-miR-1720-5p, gga-miR-200a-3p, gga-miR-199-5p,
gga-miR-146a-3p, gga-miR-128-1-5p, gga-miR-146b-5p, gga-miR-146c-3p, gga-miR-1397-3p, gga-miR-103-2-5p, gga-miR-34b-3p, gga-miR-30b-5p, gga-miR-32-3p, gga-miR-21-5p, gga-let-7g-5p, gga-miR-301b-3p, gga-miR-148b-5p, gga-miR-2131-3p, gga-miR-301a-3p, gga-miR-1805-3p, gga-miR-7, gga-miR-6552-5p, gga-miR-101-1-5p, gga-miR-30e-5p, gga-miR-1560-5p, gga-miR-338-3p, gga-miR-153-5p, gga-miR-19a-5p, gga-miR-217-5p,
gga-miR-92-3p, gga-miR-193a-3p, gga-miR-301b-5p, gga-miR-6516-3p, gga-let-7a-3p, gga-miR-142-3p, gga-miR-133c-3p, gga-miR-26a-5p, gga-miR-128-3p, gga-miR-219a, gga-miR-146b-3p, gga-miR-30e-3p, gga-miR-212-5p, gga-miR-1663-3p, gga-miR-199-3p, gga-miR-6555-5p, gga-miR-1329-5p, gga-let-7f-3p, gga-miR-23b-5p, gga-miR-222a, gga-miR-193a-5p, gga-miR-143-5p, gga-miR-2188-3p, gga-miR-135a-1-3p, gga-miR-1651-5p,
gga-miR-142-5p, gga-miR-29b-3p, gga-miR-19b-5p, gga-miR-1388a-3p, gga-miR-1805-5p, gga-miR-129-1-3p, gga-miR-489-5p, gga-miR-106-3p, gga-miR-17-3p, gga-miR-460b-3p, gga-miR-6649-3p, gga-let-7c-3p, gga-miR-214b-5p, gga-miR-30c-5p, gga-miR-9-4-3p, gga-miR-129-3p, gga-miR-143-3p, gga-miR-135a-3-3p, gga-miR-363-5p, gga-miR-3525, gga-miR-133c-5p, gga-miR-1397-5p, gga-miR-365-3p, gga-let-7i, gga-miR-181b-2-3p,
gga-miR-181b-5p, gga-miR-20b-5p, gga-miR-221-3p, gga-miR-34c-3p, gga-miR-101-3p, gga-miR-20a-5p, gga-miR-212-3p, gga-miR-30d
